# abnormality of cells of the erythroid lineage

Organism: Homo sapiens
Source: Harmonizome dataset GWASdb SNP-Phenotype Associations
Set type: phenotype
Association: gene-phenotype associations by manual GWAS curation
Measurement: genetic association by data aggregation from genome-wide association and other genetic association studies

An anomaly of erythroid lineage cells, that is, of the erythropoietic cells in the lineage leading to and including erythrocytes. (Human Phenotype Ontology, HP_0012130)

Genes (729):
NPRL3, ACKR1, TMPRSS6, BCL11A, HK1, CCND3, HFE, HBB, GGT1, OR51B5, LUC7L, FAM234A, ITPA, G6PD, SH2B3, ABO, RCL1, CCDC162P, CARMIL1, SLC22A12, NRXN2, PRKCE, THRB, GCDH, OR51F1,
PRKAG2, ATP2B4, CR1, MARCHF8, DMGDH, USP49, FN3KRP, UGT1A10, SPTA1, SLC2A9, FRS3, ARK2N, ABCB11, TFR2, CIMAP1B, MPST, PIEZO1, ANK1, CSMD1, MYB, MED20, NCAPH2, EPO, TFRC, GCK,
SLC17A1, SELENBP1, TTK, SPECC1, SYCE2, TYMP, ERAP1, GMPR, UBQLNL, SLC17A2, TRIM38, CALR, BHMT, PPCDC, HBG1, HBS1L, ATXN2, DENND4A, UBE2L3, PRICKLE4, FARSA, APOBEC3B, WNK1, BCAT2, ALDH2,
H4C2, ARHGDIB, OR10Z1, BRAP, OR51B6, RAD23A, ERGIC1, HBBP1, PDCD11, CALHM2, SSR1, GEMIN4, TLCD3A, LIPC, OR51E2, TST, SCGN, PSMD3, SLC17A3, EBI3, TRAF4, CACNA1C, DDC, ABCG2, ALDH8A1,
ZAN, GIGYF1, LRRC47, WWOX, TMEM50A, ERAL1, FAM222B, CCDC144CP, FBXO7, CEP104, MACO1, ALPL, SCO2, TFEB, SH3GL1, OR6Y1, PTPN11, PRCP, SYCE3, OR52I2, PNPLA3, FNTB, GP1BA, CIMIP4, CDKAL1,
CTNND2, CA1, WNT3, CHAF1A, ZDHHC19, PHF12, CDH13, DPP8, GCKR, SURF4, ALOX5, UBTF, GPLD1, SLC17A4, NAA25, SLC25A37, RTBDN, TBX10, CAPN15, MAST1, H2BC1, LMF2, H3C2, RASA2, ACOXL,
MCC, THPO, GLIS3, TMEM72-AS1, SLC14A2, MAPT-AS1, BYSL, CRHR1, TNFRSF13B, NRG4, AKAP10, MPP1, DFFB, PLS1, MPND, TRIM58, G6PC2, TIMM23, HECTD4, CSNK2A1, BBS7, KANSL1, UBXN6, SMOC1, NUTF2,
MYO9B, PLXNA4, SMIM19, AKIP1, SPPL2C, CPT1B, RYR2, AP3D1, SGCD, DOCK7, SLC20A2, RSRP1, CR1L, P2RY6, PLEKHM1, HBA1, XRN1, TMEM79, DUS2, DENND2B, TMCC2, SKIC8, SLC4A1, PSMB10, MOG,
TSNAXIP1, NFATC3, ATP11AUN, OR51I1, HCG9, TAL1, ITPR2, SYNPO, ACTL6B, PGS1, SAMM50, RANBP10, ATR, DNASE2, SLC12A4, CRIPT, MLEC, SBF2, CABP4, OBP2B, H1-2, CORO1B, MAPT, ACADS, SCAMP2,
RRM1, SCAMP5, CABP2, DHRS13, AFF1, ZNF322, RPS6KB2, WDR72, STIM1, MAN2B1, KLHDC7B, SEZ6, CDK6, CHKB, STX1B, YKT6, EXOSC9, HLA-J, DOT1L, OTUD3, ARHGAP27, KLF1, MOSPD3, INTS14, KCTD17,
DHDDS, RPS11, XPO7, TERT, NUP205, PLIN4, EDC4, TSBP1, HLA-A, H4C3, NRIP3, LRP2, TCAP, IKZF1, SETD1A, FGD5, H2BC5, UBE2E2, SLC30A8, NSF, DSTYK, PLA2G15, FBXL19, RHBDF1, PCIF1,
TMEM134, ADAMTS13, NAP1L4, UNC119B, NDUFV1, SESN1, ATP6V1E2, UBE2Q2, MED25, TCF7L2, HSD3B7, ZFAND4, H2BC6, CEP57L1, TRIM10, H2AC1, SENP1, UGT2A3, AK9, TRIM40, ACAD10, ASCL3, OR5V1, TRIM15, CETP,
CUX2, FIG4, TMEM9B, CNTN2, TTC28, ZNRF3, RBBP5, RIPOR2, ARMC2, CDH3, PRR3, NCOR2, FBXL20, CDK12, YDJC, CACFD1, GFOD2, IGDCC4, AIP, BAZ1B, EPHA6, ESR2, HAUS1, RFX3, LOC100130987,
DOC2GP, ENKD1, TRIM14, SLC39A11, SMG9, ARHGEF17, HBZ, CCNA2, KCTD13, OR12D3, STKLD1, TAF8, HMGN4, MMP26, FBXO24, ITGA4, PSORS1C3, CTF1, VPS13B, SLC24A1, ZBTB38, PPP1R1B, TIPARP, ADAMTS19, SLC39A9,
ST3GAL3, SYT9, RPL6, H2AC4, RMND5A, PLA2G4A, ADAM12, KCNH1, BTN3A2, BCL2L1, POMGNT2, GK5, BBOF1, ZSCAN23, GSTP1, STARD3, SCN2B, NUDT19, GALP, TMEM116, HLA-DQA1, SPIDR, TNFRSF11A, ID1, MIR3193,
HLA-C, EPHB4, ANK2, ZNF804A, USP22, SLIT3, CDH9, CMTM8, MMP25, SMAD1, SCAND3, SULT1C5P, PHEX, MREG, HPCAL1, ST6GALNAC3, ALX4, PHACTR1, HYKK, SGCZ, NTMT1, CDH26, CLEC12B, CBS, CACNA2D2,
IFTAP, MAEL, UBN1, HK2, LOC643339, ATP6V0A4, PPL, EPAS1, PSD3, OCA2, LINC02389, PNMA2, NR1I2, HGF, PDGFRL, NLGN4X, PLEKHG1, PIGF, MGAT5, SDHAP3, GYPC, MAST2, OLAH, NUDT8, SRGAP1,
BMPR1A, MSRB3, MAP2K5, SLC24A3, DIS3L2, SEMA5A, IL17RD, NRXN3, UNC13A, DSCAM, MTHFD1L, CAMKMT, TMEM233, GRXCR1, CNNM1, PRMT8, CAB39L, GALNS, PRKN, PLEKHA6, TCF7L1, ARHGEF3, USH2A, ASPDH, CNTN4,
FAM53B, SPRED3, NRP1, MARCHF1, CAMK2D, WDR7, SNX29, GRAMD1B, PTGES, NUP35, NFASC, PARVB, PRDM16, DRD2, PLPP3, ASTN2, BABAM2, CEP128, BANK1, ADH4, MED27, UNQ6494, ABCA1, PAX8, CSF3R,
FSTL4, ARHGAP15, INTS13, USP43, IFNGR1, PALLD, CHADL, CIAPIN1, DTHD1, OTULIN, SLC38A7, NOSTRIN, AGAP1, PAX9, L3MBTL2, MAML2, STON2, PACRG, RAD51B, SVIL, MTUS1, RBFOX1, PPP2R2C, PPM1H, RGS21,
NEB, DUSP19, KCNK17, ASB2, DMRT1, MBNL2, SLC24A2, RNF220, PCCA, JAKMIP1, MEIS1, MTMR10, DLG2, MYO3B, LOC339529, KLHL33, HNMT, PHTF2, CD200R1, EXT2, APOC1, POLR2C, CLVS1, SEZ6L, GRIK2,
PPFIBP2, STAC, TSHZ2, WDPCP, UROC1, TRHDE, CWC22, OTX2-AS1, DNER, CRTAC1, MYRIP, NRG3, CSGALNACT1, C14orf132, DAO, HNRNPUL1, OSBPL6, MDGA2, C8B, ZNF652, MECOM, LOC643542, SERGEF, GLDC, SULT1C4,
RETREG1, CASP3, OR13D1, NDST4, NELL1, LINC00578, ACVR1B, OR2L13, PLXDC2, IGF2BP3, TAFA5, DGKB, FXYD1, NBEA, CHST11, GABRG3, ACAN, PTPRD, CLSTN2, TNIK, TBCA, OTOG, DCP2, SLC16A9, SCARA5,
LRRTM4, NRIP1, DPYSL2, LOC648987, EPHA7, LHPP, CFAP251, LOC400682, CPAMD8, ZNF329, NPM2, HIVEP3, ARSB, KCNQ3, FAM171A1, OPCML, LOC400927, GLYR1, AVL9, LINC01587, CTBP2, EP300, HDAC4, THSD4, PRAMEF12,
NCOA1, ITGA9, ATP6V1B2, NEK11, SYT17, RTF2, DCLK1, ENTPD3, CEP63, ANP32CP, ANO6, FBLN2, TPM4, GPC6, FRMD4A, DHRS3, LOC100507424, PUM2, NRXN1, SH3BP5, ZBP1, WWC1, LOC643770, ATXN8OS, ADH7,
ITGA8, TIMP3, DEPTOR, PRICKLE2, LARGE1, PIGB, CCDC138, DUOXA1, EDIL3, CEMIP2, LIMCH1, LOC100128714, NAV2, RFC2, PTPRM, COL26A1, IQSEC3, RNF212, PDE10A, GBE1, TDO2, FOCAD, HACE1, FXYD3, DSCAML1,
ABCB1, MYO19, CTNNA2, TMEM201, RIMS1, IGF1R, TCP11, DUOX2, CAPN2, FSTL5, OSBPL5, GSDMC, LTA, CFAP47, TLL1, MAP7, MCTP2, MAK, KDM4B, STK40, ZNF804B, DAB1, ABCA13, NT5DC3, AKAP12,
GRIA4, CDCP1, TMEM132D, GABBR2, KALRN, MKKS, SMARCA2, PDE4D, UBTD1, DAGLB, ZBTB20, CNOT1, RAB27A, DEPDC1B, KCNH5, SLC45A2, NFATC4, CRPPA, ARL15, SOCS5, MINDY4, FREM2, RPL34, PDE7B, FAT3,
FAM161A, DTX3L, CFH, FGFR2, URB1, C5, SEMA3E, B3GAT2, ADRA1A, SLC4A7, RANGAP1, PHF21B, NUDT3, WHRN, ASRGL1, SORD, CDH22, TRAPPC9, POU2F3, MOV10L1, CCT4, ALG6, RNF181, MLX, HLTF,
SCN7A, PLA2G4C, QSER1, USP53

Link: http://jjwanglab.org/gwasdb/gwasdb2/gwasdb2/go_trait/HP:0012130
